Organism: Homo sapiens
Source: DISEASES (Jensen lab), experiments channel; confidence from 1 to 5

Genes annotated directly: confidence 2, TIGA (5):
HLA-DPA1 COL11A2 HLA-DOA BRD2 HLA-DPB1

Genes annotated directly: confidence 1, TIGA (14):
C12orf42 CBLN2 CSMD3 DNAJC10 DUT FBN1 FGD2 PDE1A PIM1 PKIA SLC24A5 TBC1D22B TMEM217 ZC2HC1A

Term: pulmonary hypertension
A hypertension characterized by an increase of blood pressure in the pulmonary artery, pulmonary vein or pulmonary capillaries.
Identifier: DOID:6432
Synonyms: PHT
Parent terms: is a hypertension; is a lung disease
